Organism: Drosophila melanogaster
Source: Gene Ontology annotations
Aspect: biological process
Evidence codes: IBA biological aspect of ancestor; IEA electronic annotation; IMP mutant phenotype

Genes annotated directly (3):
- mbo (members only): involved in, IEA; IBA
- Mys45A (Mystery 45A): involved in, IEA; IBA
- Ns2 (Nucleostemin 2): involved in, IMP PMID:27150106

Genes annotated directly: involved in, IBA (5):
emb, Nmd3, Nup160, Ran, Ran-like

GO term: ribosomal large subunit export from nucleus
The directed movement of a ribosomal large subunit from the nucleus into the cytoplasm.
Identifier: GO:0000055
Synonyms: ribosomal large subunit export from cell nucleus; ribosomal large subunit export out of nucleus; ribosomal large subunit transport from nucleus to cytoplasm; ribosomal large subunit-nucleus export
Parent terms: is a ribosomal subunit export from nucleus
